Compound: irinotecan
Species: Homo sapiens
Database: DSigDB
Evidence: ChEMBL activity

Targets (1):
- TOP1 (DNA topoisomerase I)
